Curated Gene Ontology annotations of one organism
Evidence codes: EXP inferred from experiment; IDA direct assay

metalloendopeptidase inhibitor activity (molecular function, GO:0008191)
- P0DRJ9 (Proline-rich peptide 10c): enables, IDA PMID:25688758
- P0DRJ8 (Proline-rich peptide 10a-MK): enables, IDA PMID:25688758

extracellular region (cellular component, GO:0005576)
- P0DRK2 (Proline-rich peptide 10b-MK): located in, EXP PMID:25688758
- P0DRJ9: located in, IDA PMID:25688758
- P0DRJ8: located in, IDA PMID:25688758

venom-mediated vasodilation via suppression of angiotensin maturation (biological process, GO:0140166)
- P0DRJ9: involved in, IDA PMID:25688758
- P0DRJ8: involved in, IDA PMID:25688758

Organism: Bitis nasicornis
